GO0043983 histone h4 k12 acetylation
Mus musculus, miEAA, miRWalk GO mature

microRNAs (2):
- mmu-miR-15a-5p
- mmu-miR-124-3p
